# Hoechst 33342

Organism: Homo sapiens
Source: DSigDB
Evidence: ChEMBL activity

Targets (5):
- SMN1; SMN2: Potency 3981.1 nM
- EHMT2 (euchromatic histone lysine methyltransferase 2): Potency 12589.3 nM
- RECQL (RecQ like helicase): Potency 12589.3 nM; Potency 28183.8 nM
- KAT2A (lysine acetyltransferase 2A): Potency 11220.2 nM
- MAPT (microtubule associated protein tau): Potency 2818.4 nM
